Organism: Homo sapiens
Source: Alliance of Genome Resources disease annotations
Evidence codes: IAGP association of genotype and phenotype; IEA electronic annotation

Associated genes (1):
- PLP1 (proteolipid protein 1): implicated, IAGP PMID:10425042; IAGP | implicated via orthology, IEA based on Plp1 (Mmu)

Disease: Pelizaeus-Merzbacher disease
A hypomyelinating leukodystrophy characterized by impaired myelin formation, nystagmus, spastic quadriplegia, ataxia, and developmental delay that has material basis in mutation in the PLP1 gene on chromosome Xq22.
Identifier: DOID:3210
Synonyms: Cockayne Pelizaeus Merzbacher Disease; diffuse familial brain sclerosis; HLD1; hypomyelinating leukodystrophy 1; PMD; sudanophilic leukodystrophy
Parent terms: is a hypomyelinating leukodystrophy; is a X-linked recessive disease
